Organism: Schizosaccharomyces pombe
Source: Gene Ontology annotations
Aspect: molecular function
Evidence codes: IEA electronic annotation; ISO sequence orthology

Genes annotated directly (1):
- aro1 (multifunctional aromatic polypeptide Aro1): enables, IEA; ISO

GO term: shikimate 3-dehydrogenase (NADP+) activity
Catalysis of the reaction: shikimate + NADP+ = 3-dehydroshikimate + NADPH + H+.
Identifier: GO:0004764
Parent terms: is a oxidoreductase activity, acting on the CH-OH group of donors, NAD or NADP as acceptor
